unc-62 (Homeobox protein unc-62) (part 2 of 3)
Caenorhabditis elegans, TF2DNA, genes with a predicted binding site upstream

Predicted targets, continued:
F48C1.11, F48C1.3, F48C1.5, F48C1.6, F48C5.2, F48D6.4, F48E3.6, F48E3.9, F48E8.3, F48F5.6, F48F7.3, F48F7.6, F48G7.10, F48G7.12, F48G7.13, F48G7.5, F48G7.8, F49A5.10, F49B2.7, F49C12.12, F49C12.2, F49C12.6, F49C12.9, F49C5.10, F49C5.11,
F49D11.11, F49D11.2, F49D11.3, F49D11.4, F49E10.4, F49E11.7, F49E11.8, F49E12.12, F49E12.8, F49E2.2, F49E8.7, F49F1.11, F49F1.7, F49F1.8, F49F1.9, F49H12.2, F49H12.3, F49H12.7, F49H6.12, F49H6.15, F49H6.17, F49H6.5, F49H6.8, F52A8.1, F52B5.2,
F52C12.6, F52C6.14, F52C6.4, F52C9.5, F52D1.2, F52D10.2, F52D10.4, F52D2.12, F52D2.7, F52E1.14, F52E10.4, F52F10.2, F52G3.3, F52G3.4, F52G3.5, F52H2.5, F53A2.1, F53A2.11, F53A3.1, F53A9.1, F53A9.3, F53A9.8, F53B1.3, F53B1.8, F53B2.1,
F53B2.8, F53B3.3, F53B3.6, F53B6.4, F53C11.1, F53C11.4, F53E10.3, F53E10.6, F53F1.3, F53F1.6, F53F10.1, F53F10.8, F53F4.1, F53F4.11, F53F4.16, F53F4.7, F53G12.11, F53G12.4, F53G12.8, F53G2.2, F53G2.3, F53H2.1, F53H2.3, F53H4.3, F54B11.5,
F54B11.7, F54B11.8, F54B3.1, F54B3.2, F54B8.1, F54B8.4, F54C1.6, F54C1.8, F54C4.4, F54C8.1, F54C8.6, F54C8.7, F54C9.3, F54D10.7, F54D12.1, F54D12.11, F54D5.15, F54D5.23, F54D5.3, F54D5.7, F54E2.5, F54E4.2, F54E4.3, F54E7.6, F54F12.1,
F54F2.7, F54F7.10, F54F7.2, F54H12.2, F54H12.4, F54H12.5, F54H5.3, F55A11.1, F55A11.11, F55A11.4, F55A11.6, F55A12.5, F55A3.2, F55A3.6, F55A3.7, F55A4.7, F55B11.2, F55B12.10, F55C12.4, F55C12.6, F55C5.10, F55C9.3, F55D1.1, F55D12.2, F55E10.1,
F55E10.4, F55E10.5, F55F1.2, F55F3.4, F55F8.7, F55G1.7, F55G11.1, F55G11.10, F55G11.2, F55G11.6, F55G11.7, F55G11.8, F55H12.2, F55H12.4, F55H2.5, F55H2.7, F55H2.8, F56A11.4, F56A11.6, F56A11.7, F56A4.10, F56A4.11, F56A4.2, F56A4.3, F56A4.4,
F56A6.5, F56A8.3, F56A8.4, F56A8.9, F56B3.3, F56B6.6, F56C3.10, F56C3.8, F56C4.2, F56C4.4, F56C9.10, F56C9.8, F56D3.1, F56D5.3, F56D5.5, F56D5.6, F56D5.9, F56D6.12, F56D6.14, F56D6.6, F56D6.8, F56D6.9, F56F10.2, F56G4.7, F56H1.10,
F56H1.3, F56H11.2, F56H11.6, F56H6.3, F56H6.4, F56H6.9, F56H9.2, F56H9.6, F56H9.8, F57A10.2, F57A10.4, F57A8.6, F57B1.8, F57B1.9, F57B9.3, F57C2.5, F57C9.4, F57C9.6, F57E7.2, F57E7.4, F57G12.2, F57G4.1, F57G9.3, F57H12.6, F58A3.3,
F58A4.2, F58A6.5, F58A6.9, F58B3.4, F58B3.6, F58B4.2, F58B4.6, F58B4.7, F58D12.1, F58D12.5, F58D2.4, F58D5.3, F58D5.6, F58D5.7, F58D5.8, F58E2.4, F58E6.5, F58E6.6, F58E6.8, F58F12.2, F58F12.3, F58F6.5, F58F9.10, F58F9.4, F58F9.6,
F58F9.9, F58G1.7, F58G1.8, F58H1.8, F58H10.1, F58H7.1, F59A1.6, F59A3.10, F59A3.12, F59A3.7, F59A6.10, F59A6.3, F59A7.12, F59A7.2, F59A7.7, F59A7.8, F59B1.10, F59B1.4, F59B1.8, F59B10.4, F59B2.12, F59B2.14, F59B2.3, F59B2.8, F59B8.1,
F59C12.4, F59C6.12, F59C6.18, F59D12.5, F59D6.1, F59E11.2, F59E11.5, F59E12.6, F59E12.9, F59F3.6, F59F4.3, F59F5.7, F59H6.14, faah-2, faah-4, faah-5, faah-6, fah-1, fahd-1, famh-136, famk-1, far-1, far-3, far-5, far-6,
far-7, far-8, fard-1, fars-1, fars-2, fars-3, fask-1, fasn-1, fat-4, fat-6, fath-1, fau-1, fbn-1, fbp-1, fbxa-1, fbxa-102, fbxa-103, fbxa-105, fbxa-106, fbxa-107, fbxa-111, fbxa-112, fbxa-115, fbxa-118, fbxa-125,
fbxa-126, fbxa-127, fbxa-128, fbxa-134, fbxa-136, fbxa-138, fbxa-140, fbxa-143, fbxa-144, fbxa-145, fbxa-147, fbxa-148, fbxa-151, fbxa-152, fbxa-158, fbxa-159, fbxa-163, fbxa-164, fbxa-165, fbxa-169, fbxa-176, fbxa-178, fbxa-179, fbxa-182, fbxa-183,
fbxa-184, fbxa-185, fbxa-188, fbxa-189, fbxa-192, fbxa-196, fbxa-197, fbxa-20, fbxa-201, fbxa-206, fbxa-209, fbxa-219, fbxa-22, fbxa-23, fbxa-24, fbxa-26, fbxa-27, fbxa-29, fbxa-30, fbxa-35, fbxa-36, fbxa-43, fbxa-48, fbxa-5, fbxa-53,
fbxa-54, fbxa-56, fbxa-57, fbxa-59, fbxa-6, fbxa-60, fbxa-62, fbxa-63, fbxa-65, fbxa-66, fbxa-69, fbxa-7, fbxa-71, fbxa-72, fbxa-75, fbxa-76, fbxa-77, fbxa-78, fbxa-79, fbxa-80, fbxa-81, fbxa-86, fbxa-90, fbxa-97, fbxa-98,
fbxa-99, fbxb-100, fbxb-102, fbxb-104, fbxb-105, fbxb-106, fbxb-108, fbxb-111, fbxb-116, fbxb-13, fbxb-14, fbxb-16, fbxb-17, fbxb-19, fbxb-20, fbxb-21, fbxb-24, fbxb-25, fbxb-32, fbxb-33, fbxb-35, fbxb-41, fbxb-43, fbxb-44, fbxb-45,
fbxb-47, fbxb-49, fbxb-51, fbxb-52, fbxb-55, fbxb-57, fbxb-59, fbxb-60, fbxb-61, fbxb-62, fbxb-63, fbxb-65, fbxb-67, fbxb-72, fbxb-76, fbxb-80, fbxb-82, fbxb-86, fbxb-88, fbxb-90, fbxb-96, fbxb-97, fbxb-98, fbxc-10, fbxc-11,
fbxc-12, fbxc-14, fbxc-25, fbxc-26, fbxc-28, fbxc-29, fbxc-32, fbxc-34, fbxc-37, fbxc-38, fbxc-39, fbxc-47, fbxc-48, fbxc-50, fbxc-51, fbxc-58, fbxc-7, fbxc-8, fbxc-9, fbxl-2, fbxl-4, fbxl-5, fce-1, fcho-1, fdr-1,
fem-1, fem-2, fem-3, fer-1, fhod-1, fib-1, fig-1, fil-1, fip-2, fip-3, fip-5, fipr-1, fipr-10, fipr-12, fipr-13, fipr-14, fipr-16, fipr-18, fipr-22, fipr-24, fipr-25, fipr-26, fipr-28, fipr-3, fipr-4,
fipr-6, fipr-8, fis-2, fkb-2, fkb-4, fkb-5, fkb-7, fkh-2, fkh-3, fkh-5, fkh-6, fkh-7, fkh-9, flad-1, flap-1, flh-1, fli-1, flor-1, flp-13, flp-16, flp-17, flp-18, flp-19, flp-2, flp-23,
flp-26, flp-32, flp-33, flp-5, fmi-1, fmo-1, fnci-1, fndc-1, fntb-1, folt-1, folt-2, folt-3, fozi-1, frg-1, frm-10, frm-3, frm-7, frpr-1, frpr-10, frpr-15, frpr-16, frpr-17, frpr-19, frpr-2, frpr-7,
frpr-8, frpr-9, fshr-1, fsn-1, ftr-1, fubl-1, fubl-2, fubl-4, fum-1, fut-2, fut-3, fut-4, fut-5, fut-8, fzo-1, fzr-1, gab-1, gad-1, gadr-1, gadr-2, gadr-3, gadr-6, gakh-1, gale-1, galt-1,
gana-1, gap-1, gap-2, gar-2, garr-1, gba-3, gbas-1, gbb-1, gbb-2, gcc-1, gck-1, gck-2, gck-3, gclm-1, gcp-2.2, gcsh-2, gcst-1, gcy-1, gcy-12, gcy-13, gcy-15, gcy-17, gcy-19, gcy-20, gcy-21,
gcy-23, gcy-29, gcy-35, gcy-4, gcy-9, gda-2, gegf-1, gei-1, gei-14, ger-1, gex-3, gex-4, gfat-2, gfi-3, gfl-1, gfrl-1, gfrp-1, gid-1, gid-8, glam-1, glam-4, glam-5, glb-14, glb-15, glb-19,
glb-21, glb-24, glb-26, glb-27, glb-29, glb-33, glb-34, glb-8, glb-9, glc-2, glc-3, glct-5, glct-6, gld-1, gldc-1, gldi-1, gldi-10, gldi-11, gldi-8, gldr-2, glf-1, glh-2, gln-1, glna-1, glna-3,
glo-2, glo-3, glo-4, glod-4, glp-4, glr-10, glr-2, glr-3, glr-4, glr-5, glr-7, glr-8, glr-9, glrx-21, glrx-22, glrx-3, gls-1, glt-4, glt-7, gly-1, gly-15, gly-17, gly-2, gly-20, gly-21,
gly-3, gly-6, gmap-3, gmd-2, gmeb-1, gmn-1, gmps-1, gna-1, gnrr-2, gnrr-4, gnrr-6, gnrr-7, goa-1, gob-1, gogo-1, gon-2, gon-4, gopc-1, got-2.1, gpa-1, gpa-10, gpa-12, gpa-14, gpa-16, gpa-3,
gpa-7, gpa-8, gpaa-1, gpc-2, gpch-1, gpd-1, gpd-2, gpdh-1, gpdh-3, gphr-1, gphr-2, gpi-1, gpr-158, gpx-1, gpx-3, gpx-5, gpx-8, grd-10, grd-12, grd-16, grd-5, grd-9, grk-2, grl-1, grl-10,
grl-11, grl-19, grl-2, grl-23, grl-26, grl-30, grl-31, grl-4, grl-6, grld-1, grsp-1, grsp-2, grsp-4, gsk-3, gsox-1, gsp-2, gsp-3, gsp-4, gss-1, gst-1, gst-10, gst-12, gst-14, gst-18, gst-23,
gst-26, gst-28, gst-29, gst-3, gst-30, gst-33, gst-34, gst-35, gst-38, gst-41, gst-43, gst-44, gst-5, gst-6, gst-8, gst-9, gsto-2, gsy-1, gtap-2, gtf-2E2, gtf-2H1, gtf-2H2C, gtl-1, gtnt-1, gtnt-10,
gtnt-12, gtnt-15, gtnt-17, gtnt-2, gtnt-39, gtnt-42, gtnt-43, gtnt-44, gtnt-45, gtnt-47, gtnt-49, gtnt-51, gtnt-52, gtnt-56, gtnt-57, H01G02.1, H01G02.3, H01G02.4, H01M10.1, H01M10.2, H02F09.2, H03A11.2, H03E18.1, H03E18.2, H03G16.1,
H04J21.1, H04M03.11, H05C05.2, H06A10.1, H06H21.11, H06H21.8, H06I04.6, H08J11.2, H08M01.1, H09F14.1, H09G03.1, H10D12.2, H10D18.1, H10D18.5, H10D18.6, H10E21.4, H10E21.5, H11E01.3, H12D21.10, H12D21.2, H12D21.3, H12I13.1, H12I13.2, H12I13.6, H12I19.115,
H12I19.116, H12I19.8, H14E04.2, H14N18.4, H18N23.2, H20E11.3, H20J04.1, H20J04.4, H20J04.6, H20J04.7, H20J04.9, H25K10.2, H27A22.1, H29C22.1, H31B20.1, H31B20.2, H31G24.1, H32K16.2, H35N09.2, H37A05.2, H37A05.4, H38K22.4, H39E23.2, H40L08.2, H41C03.1,
H41C03.2, H41C03.3, H43E16.1, hacd-1, hach-1, haf-3, haf-7, haf-9, hal-2, hal-3, haly-1, ham-1, hars-1, hasp-1, hasp-2, hbl-1, hbs-1, hcf-1, hch-1, hcp-1, hda-2, hda-4, hel-1, helq-1, hen-1,
herd-1, hex-1, hex-4, hgap-1, hgap-2, hgo-1, hhat-1, hhat-2, hic-1, hid-1, hil-2, hil-3, hil-6, hil-7, him-14, him-18, him-6, hint-3, hira-1, his-10, his-13, his-14, his-25, his-26, his-27,
his-29, his-30, his-33, his-37, his-39, his-42, his-49, his-59, his-60, his-70, his-74, his-9, hizr-1, hlh-1, hlh-10, hlh-12, hlh-13, hlh-14, hlh-15, hlh-16, hlh-19, hlh-2, hlh-26, hlh-29, hlh-3,
hlh-30, hlh-31, hlh-32, hlh-33, hlh-4, hlh-6, hmg-11, hmg-3, hmg-4, hmg-5, hmg-6, hmgs-1, hmp-2, hmr-1, hog-1, homt-1, hot-1, hot-4, hot-6, hot-7, hot-8, hpa-2, hpd-1, hphd-1, hpo-12,
hpo-15, hpo-26, hpo-27, hpo-32, hpo-35, hpo-6, hpo-7, hpr-17, hprt-1, hrde-2, hrde-4, hrg-1, hrg-10, hrg-13, hrg-14, hrg-4, hrg-5, hrg-9, hrpf-2, hrpk-1, hrpu-1, hsb-1, hsd-1, hsd-2, hse-5,
hsp-110, hsp-12.1, hsp-12.3, hsp-12.6, hsp-16.2, hsp-16.20, hsp-16.21, hsp-16.41, hsp-17, hsp-43, hsp-6, hsp-90, hsr-9, hst-1, hst-2, hst-3.2, hst-6, htas-1, htip-2, htp-1, htp-3, hum-1, hum-10, hum-2, hum-5,
hum-7, hxk-1, hyl-2, iars-2, icd-1, icd-2, icp-1, idh-1, idhg-1, idpa-1, idpa-3, idpb-2, idpb-5, idpc-2, idpp-11, idpp-12, idpp-13, idpp-14, idpp-4, idpp-5, idpp-6, idpp-7, ifa-3, ifa-4, ifas-2,
ifas-3, ifbp-1, ifd-2, ife-4, ife-5, ifet-1, iff-1, iff-2, ifo-1, ifp-1, ift-139, ift-20, ift-74, ift-81, ifta-1, igcm-1, igcm-2, igdb-2, igdb-3, iglr-1, iglr-2, ikke-1, ilc-17.1, ilcr-1, ilcr-2,
ilkp-1, ilys-2, ilys-3, ilys-5, ima-3, imb-1, imb-2, immp-1, immt-2, imp-3, ina-1, inf-1, inft-2, inpp-1, inpp-5K, ins-1, ins-13, ins-17, ins-18, ins-20, ins-22, ins-23, ins-26, ins-28, ins-30,
ins-35, ins-7, ins-8, ins-9, inso-1, ints-11, ints-13, ints-9, inx-1, inx-10, inx-11, inx-13, inx-15, inx-16, inx-17, inx-20, inx-21, inx-22, inx-7, inx-8, inx-9, ipgm-1, ipla-3, ipla-4, ipla-7,
ipp-5, irg-2, irg-4, irg-5, irg-6, irld-15, irld-17, irld-21, irld-24, irld-30, irld-34, irld-36, irld-37, irld-38, irld-42, irld-46, irld-47, irld-48, irld-51, irld-52, irld-57, irld-59, irld-65, irld-66, irld-9,
isp-1, istr-1, isw-1, itr-1, itx-1, ivd-1, jac-1, jamp-1, jbts-14, JC8.4, JC8.7, jip-1, jmjd-1.2, jmjd-2, jmjd-3.1, jmjd-3.2, jmjd-3.3, jnk-1, jph-1, jud-4, jun-1, K01A11.1, K01A2.4, K01A2.6, K01B6.3,
K01B6.4, K01C8.2, K01D12.1, K01D12.5, K01D12.8, K01D12.9, K02A2.1, K02A6.3, K02B2.6, K02B9.3, K02C4.5, K02D10.1, K02D10.3, K02D10.4, K02D3.1, K02E10.5, K02E10.6, K02E11.11, K02E11.3, K02E11.4, K02E11.5, K02E11.6, K02E11.7, K02E2.11, K02E2.7,
K02E2.8, K02E7.1, K02E7.10, K02E7.11, K02F6.3, K02F6.6, K02F6.8, K02G10.5, K03A11.6, K03B4.2, K03B4.8, K03B8.6, K03B8.8, K03D3.14, K03D3.2, K03H4.2, K03H6.5, K03H9.1, K04A8.10, K04A8.3, K04C1.5, K04C2.2, K04C2.3, K04C2.5, K04C2.7,
K04C2.8, K04D7.6, K04E7.1, K04F1.1, K04F1.9, K04F10.2, K04F10.7, K04G11.1, K04G2.4, K04H4.5, K05B2.4, K05C4.2, K05C4.4, K05D4.9, K05F1.10, K05F1.6, K05F6.10, K05F6.12, K05F6.14, K05F6.4, K05G3.2, K06A1.2, K06A4.10, K06A9.2, K06A9.3,
K06C4.7, K06H6.5, K06H7.1, K06H7.8, K07A1.13, K07A1.15, K07A1.17, K07A1.4, K07A12.1, K07A12.5, K07A12.8, K07B1.7, K07C11.7, K07C11.8, K07C5.13, K07C5.3, K07D4.4, K07E1.1, K07E3.9, K07E8.1, K07F5.12, K07F5.14, K07F5.16, K07F5.17, K07F5.6,
K07G5.4, K07H8.11, K07H8.5, K07H8.8, K07H8.9, K08B12.3, K08B4.5, K08B4.7, K08B5.2, K08C7.4, K08C9.2, K08C9.6, K08D10.11, K08D8.12, K08D8.2, K08D8.3, K08D8.7, K08D9.9, K08E4.2, K08E4.3, K08E4.7, K08E7.4, K08E7.8, K08F4.12, K08F4.5,
K08F8.7, K08F9.1, K08F9.4, K08H10.10, K08H2.10, K08H2.5, K08H2.7, K09A11.1, K09B11.4, K09B11.5, K09B3.1, K09C4.1, K09C4.10, K09C4.2, K09C4.4, K09C4.7, K09C4.9, K09C6.10, K09C6.2, K09C6.7, K09C6.9, K09C8.7, K09D9.1, K09D9.9, K09E2.1,
K09E2.3, K09E3.2, K09E3.4, K09E3.7, K09F6.10, K09F6.11, K09F6.3, K09F6.5, K09F6.7, K09G1.1, K09G1.3, K09H11.10, K09H11.9, K09H9.5, K09H9.8, K09H9.9, K10B2.4, K10B3.1, K10C2.6, K10C2.7, K10C3.5, K10C9.9, K10D11.2, K10D11.4, K10D3.6,
K10F12.7, K10G4.10, K10G4.15, K10G4.16, K10G4.5, K10H10.12, K10H10.4, K10H10.6, K10H10.9, K11C4.1, K11D12.11, K11D12.6, K11D12.8, K11D2.4, K11D9.3, K11E4.6, K11E8.7, K11G12.6, K11H12.10, K11H12.3, K11H12.4, K11H12.5, K11H12.6, K11H12.8, K11H12.9,
K11H3.4, K12B6.4, K12B6.6, K12B6.9, K12D12.4, K12D12.5, K12G11.6, K12H4.5, K12H4.7, K12H6.10, K12H6.4, K12H6.5, K12H6.9, kat-1, kbrl-1, kcc-1, kcc-2, kcc-3, kcmf-1, kcnl-1, kcnl-2, kcnl-3, kdp-1, kel-3, kel-8,
kin-14, kin-15, kin-16, kin-19, kin-2, kin-24, kin-26, kin-3, kin-32, kin-34, kin-36, kin-9, klc-2, kle-2, klf-2, klo-2, klp-12, klp-15, klp-3, klp-4, klu-2, kola-2, kola-3, kreg-1, kri-1,
kvs-2, kxd-1, laat-1, lact-1, lact-3, lact-5, lact-6, lact-8, lact-9, lad-2, lag-2, lagr-1, larp-5, lbp-1, lbp-5, lbp-9, ldh-1, lec-1, lec-10, lec-12, lec-2, lec-5, lec-6, lec-9, lelo-1,
lelo-3, lelo-4, lem-2, lem-3, lem-4, leo-1, let-19, let-23, let-268, let-383, let-413, let-526, let-607, let-653, let-70, let-805, let-99, lev-1, lev-11, lex-1, lgc-1, lgc-13, lgc-15, lgc-16, lgc-17,
lgc-19, lgc-21, lgc-23, lgc-24, lgc-25, lgc-27, lgc-29, lgc-31, lgc-34, lgc-35, lgc-36, lgc-38, lgc-5, lgc-50, lgc-53, lgc-54, lgc-56, lgc-6, lgc-7, lgg-2, lgg-3, lgmn-1, lgx-1, lhfp-4, lias-1,
lido-1, lido-16, lido-3, lido-4, lido-5, lido-6, lido-9, lim-4, lim-7, lim-8, lim-9, lin-1, lin-12, lin-15A, lin-2, lin-24, lin-25, lin-26, lin-31, lin-33, lin-36, lin-37, lin-38, lin-42, lin-45,
lin-46, lin-5, lin-53, lin-56, lin-61, lin-66, lin-9, linc-114, linc-121, linc-29, lip-1, lipl-2, lipl-5, lipl-6, lipl-7, lips-12, lips-13, lips-16, lips-17, lips-6, lips-8, lir-2, lis-1, lit-1, lite-1,
lmbr-1, lmd-1, lmd-4, lmn-1, lmp-2, lnp-1, lon-1, lon-2, lon-3, lonp-1, lotr-1, lpd-3, lpd-5, lpd-9, lpin-1, lpl-1, lpr-5, lpr-6, lpr-7, lrch-1, lro-1, lron-11, lron-14, lron-15, lron-9,
lrx-1, lsd-1, lsm-1, lsm-5, lsm-8, lst-5, lst-6, lsy-13, lsy-27, luc-7L, luc-7L3, lurp-2, lys-1, lys-10, lys-5, lys-6, lys-8, lys-9, M01B2.12, M01E10.3, M01E5.1, M01E5.3, M01F1.4, M01F1.9, M01G12.14,
M01G12.5, M01G12.6, M01G12.7, M01H9.2, M01H9.3, M02B1.3, M02B1.4, M02B7.2, M02D8.3, M02D8.5, M02D8.7, M02F4.3, M02G9.4, M02H5.8, M03A1.3, M03A1.8, M03A8.3, M03B6.1, M03B6.3, M03B6.4, M03C11.1, M03C11.9, M03D4.4, M03E7.2, M03F4.6,
M03F8.5, M03F8.6, M03F8.7, M04B2.4, M04B2.7, M04C3.1, M04C9.3, M04C9.4, M04D8.8, M05D6.2, M05D6.5, M05D6.8, M05D6.9, M106.3, M106.7, M110.3, M116.1, M142.5, M151.2, M162.5, M163.1, M163.11, M163.5, M163.8, M176.5,
M18.6, M199.134, M199.8, M28.10, M28.9, M57.2, M6.11, M60.4, M60.7, M7.8, M70.3, M70.5, M79.2, M88.4, maa-1, mab-10, mab-20, mab-23, mab-31, mab-5, mab-7, madd-2, madd-3, maea-1, maf-1,
magu-1, magu-2, magu-3, mai-1, mak-2, malt-1, mam-1, mam-3, mam-4, mam-5, mam-7, manf-1, mans-1, mans-2, map-1, maph-1.1, mapk-15, marc-1, mask-1, mat-1, mat-3, math-13, math-14, math-17, math-19,
math-21, math-23, math-24, math-25, math-3, math-32, math-33, math-37, math-41, math-42, math-44, math-46, math-47, math-48, math-49, math-50, max-1, mbf-1, mbk-1, mbk-2, mboa-4, mboa-5, mboa-6, mbtr-1, mca-1,
mcm-3AP, mcm-4, mcm-5, mcm-6, mcp-1, mcu-1, mdf-1, mdf-2, mdh-1, mdl-1, mdmh-35, mdt-1.2, mdt-18, mdt-21, mdt-29, mdt-30, mdt-8, mdt-9, mec-1, mec-10, mec-19, mec-2, mec-7, mec-9, mef-2,
meg-2, meg-3, mei-2, meic-1, mel-26, mel-46, melo-3, memi-3, memo-1, mes-3, mes-4, mes-6, mesp-1, met-1, met-2, metl-13, metl-17, metl-5, metl-6, metl-9, mex-6, mfb-1, mff-1, mfsd-11, mfsd-12,
mfsd-13.1, mfsd-13.2, mfsd-8.1, mfsd-8.2, mfsd-8.3, mfsd-8.4, mgl-1, mgl-2, mgl-3, mics-1, micu-3, mif-2, mif-3, mif-4, mig-1, mig-13, mig-17, mig-18, mig-2, mig-21, mig-22, mig-5, miga-1, mihp-1, mihp-2,
mina-1, mip-1, miro-2, miz-1, mks-5, mlc-2, mlc-5, mlcd-1, mlck-1, mlh-1, mlp-1, mls-2, mlt-2, mlt-8, mlt-9, mltn-1, mltn-10, mltn-11, mltn-13, mltn-4, mltn-5, mltn-6, mltn-9, mmad-1, mms-19,
mnm-2, mob-4, moc-3, moe-3, mog-1, mog-3, mog-4, mog-7, moma-1, mop-25.1, mpk-2, mpst-5, mpst-7, mpz-1, mrp-3, mrp-6, mrp-7, mrpl-1, mrpl-10, mrpl-15, mrpl-19, mrpl-2, mrpl-24, mrpl-35, mrpl-36,
mrpl-37, mrpl-38, mrpl-4, mrpl-44, mrpl-46, mrpl-49, mrpl-58, mrpl-9, mrps-11, mrps-18A, mrps-18B, mrps-18C, mrps-2, mrps-21, mrps-24, mrps-28, mrps-30, mrps-31, mrps-33, mrps-34, mrps-6, mrps-7, mrt-1, msd-4, msh-4,
msp-10, msp-152, msp-19, msp-32, msp-36, msp-40, msp-45, msp-50, msp-51, msp-56, msp-57, msp-65, msp-76, msp-77, msp-78, msrp-1, msrp-4, msrp-7, mstr-1, mtch-1, mtcl-1, mtd-1, mth-1, mthf-1, mtl-1,
mtl-2, mtm-1, mtm-3, mtp-18, mtq-2, mtre-1, mtss-1, mul-1, mup-2, mup-4, mus-101, mut-14, mut-15, mvb-12, mxl-1, mxl-3, mxt-1, myo-3, myrf-2, mys-2, mys-4, nab-1, nabp-1, nac-1, nac-2,
nac-3, nadk-2, nap-1, nape-1, nas-12, nas-23, nas-24, nas-25, nas-27, nas-28, nas-29, nas-3, nas-30, nas-31, nas-37, nas-38, nas-39, nas-7, nas-8, nasp-1, natc-3, nbs-1, nccd-1, ncl-1, ncs-1,
ncs-5, ncs-6, ncs-7, ncx-5, ncx-7, ncx-9, ndc-80, ndg-4, ndnf-1, ndua-12, ndua-2, ndub-5, ndub-8, nduf-11, nduf-5, ndus-8, nduv-3, ndx-3, ndx-9, ned-8, nekl-2, nekl-3, nekl-4, nemp-1, nep-1,
nep-10, nep-12, nep-14, nep-15, nep-16, nep-17, nep-19, nep-2, nep-21, nep-23, nep-24, nep-26, nex-2, nfki-1, nft-1, nfya-2, ngn-1, nhj-1, nhl-1, nhr-100, nhr-101, nhr-103, nhr-105, nhr-107, nhr-11,
nhr-110, nhr-111, nhr-113, nhr-114, nhr-115, nhr-116, nhr-118, nhr-12, nhr-122, nhr-129, nhr-139, nhr-141, nhr-146, nhr-147, nhr-148, nhr-152, nhr-154, nhr-155, nhr-159, nhr-16, nhr-161, nhr-164, nhr-166, nhr-167, nhr-170,
nhr-171, nhr-172, nhr-173, nhr-18, nhr-180, nhr-184, nhr-185, nhr-186, nhr-188, nhr-189, nhr-19, nhr-193, nhr-2, nhr-20, nhr-204, nhr-208, nhr-209, nhr-210, nhr-211, nhr-212, nhr-219, nhr-220, nhr-222, nhr-223, nhr-226,
nhr-23, nhr-232, nhr-233, nhr-235, nhr-236, nhr-237, nhr-242, nhr-246, nhr-247, nhr-251, nhr-252, nhr-254, nhr-255, nhr-256, nhr-258, nhr-260, nhr-261, nhr-262, nhr-266, nhr-269, nhr-272, nhr-273, nhr-275, nhr-276, nhr-28,
nhr-280, nhr-285, nhr-286, nhr-287, nhr-288, nhr-290, nhr-3, nhr-30, nhr-32, nhr-35, nhr-37, nhr-38, nhr-39, nhr-4, nhr-41, nhr-45, nhr-46, nhr-48, nhr-49, nhr-5, nhr-50, nhr-52, nhr-6, nhr-60, nhr-64,
nhr-66, nhr-69, nhr-7, nhr-72, nhr-74, nhr-75, nhr-78, nhr-80, nhr-82, nhr-85, nhr-87, nhr-89, nhr-91, nhr-95, nhr-98, nhx-1, nhx-3, nipa-1, nipi-3, nipi-4, nkat-1, nkat-3, nkb-2, nkcc-1, nlg-1,
nlp-1, nlp-10, nlp-119, nlp-13, nlp-15, nlp-16, nlp-18, nlp-20, nlp-26, nlp-27, nlp-29, nlp-33, nlp-35, nlp-39, nlp-46, nlp-50, nlp-53, nlp-55, nlp-59, nlp-60, nlp-61, nlp-66, nlp-7, nlp-71, nlp-76,
nlp-79, nlp-80, nlp-82, nlp-88, nlp-91, nlp-99, nlr-1, nmad-1, nmat-1, nmgp-1, nmrk-1, nmt-1, nmtn-1, nmur-3, nmy-3, nobh-1, noca-1, nog-1, nol-58, nol-6, nola-3, nos-1, nos-2, npa-1, npax-1,
npax-3, npax-4, nphp-1, npl-4.1, npl-4.2, npp-1, npp-10, npp-2, npp-4, npp-6, npp-8, npr-1, npr-10, npr-11, npr-12, npr-14, npr-2, npr-20, npr-24, npr-25, npr-27, npr-28, npr-29, npr-3, npr-35,
npr-36, npr-39, npr-4, npr-40, npr-41, npr-43, npr-45, npr-6, npr-7, npr-9, nprl-2, nra-1, nra-2, nra-4, nrde-4, nrf-5, nrfl-1, nrsn-1, nrx-1, nse-1, nse-4, nspa-1, nspa-3, nspa-6, nspa-7,
nspa-8, nspa-9, nspb-1, nspb-10, nspb-11, nspb-12, nspb-3, nspb-5, nspd-1, nspd-4, nspd-6, nspd-7, nspd-9, nspe-2, nspe-3, nspe-4, nspe-6, nspe-7, nspe-8, nspg-1, nspg-14, nspg-4, nspg-5, nspg-6, nspg-8,
nsph-2, nssp-11, nssp-14, nssp-15, nssp-17, nssp-18, nssp-20, nssp-21, nssp-22, nssp-23, nssp-25, nssp-28, nssp-29, nssp-3, nssp-30, nssp-35, nssp-37, nssp-39, nssp-40, nssp-45, nssp-48, nssp-49, nssp-52, nssp-56, nssp-57,
nssp-63, nssp-65, nssp-7, nssp-70, nssp-73, nssp-74, nssp-75, nssp-76, nssp-78, nssp-79, nssp-8, nssp-80, nssp-83, nssp-84, nssp-89, nst-1, nstp-2, nstp-3, nstp-4, nstp-7, nstp-9, nsun-1, nsun-2, nsun-5, nsy-7,
ntc-1, nte-1, ntfc-1, nth-1, ntl-3, ntl-9, ntp-1, ntr-2, nuaf-3, nuaf-5, nuaf-6, nuc-1, nud-2, numr-1, numr-2, nuo-1, nuo-2, nurf-1, nxf-2, nxnr-1, nyn-1, nyn-2, nyn-3, oac-11, oac-12,
oac-15, oac-20, oac-21, oac-23, oac-27, oac-30, oac-31, oac-4, oac-41, oac-42, oac-46, oac-53, oac-59, oac-6, oac-60, oac-7, oat-1, oatr-1, oaz-1, obr-2, obr-3, ocr-1, ocr-2, oct-1, octr-1,
odd-1, odr-1, odr-4, odr-7, oga-1, ogdh-1, ogt-1, oig-2, olrn-1, oma-1, ooc-3, ops-1, ora-1, orai-1, osg-1, osm-10, osm-11, osm-3, osm-5, osm-6, osm-7, osm-8, osta-1, osta-2, otpl-1,
otpl-4, otpl-5, otpl-6, otpl-7, otub-1, otub-2, otub-3, otub-4, pac-1, paf-1, pag-3, paic-1, pal-1, pals-10, pals-13, pals-15, pals-16, pals-17, pals-18, pals-19, pals-2, pals-20, pals-22, pals-24, pals-25,
pals-32, pals-34, pals-36, pals-37, pals-39, pals-40, pals-9, pam-1, paml-1, paml-2, pap-3, papl-1, paqr-3, par-1, par-3, par-6, parg-1, parn-1, pars-1, pas-2, pas-4, pat-12, pax-1, pbs-2, pbs-6,
pbs-7, pcdr-1, pck-1, pck-3, pcp-1, pcp-4, pcp-5, pcrg-1, pcyt-2.2, pdcd-2, pde-2, pde-5, pdf-2, pdfr-1, pdi-1, pdi-2, pdk-1, pdp-1, pei-1, pei-2, pek-1, pelo-1, pen-2, pept-1, pept-2,
perm-4, pes-2.1, pes-2.2, pes-4, pes-5, pezo-1, pfas-1, pfd-4, pfd-5, pfk-1.1, pfkb-1.2, pfn-2, pfn-3, pfs-2, pfut-1, pgam-5, pgap-3, pgk-1, pgl-2, pgm-2, pgp-3, pgp-5, pgp-7, pgp-8, pgp-9,
pgph-1, phat-1, phat-4, phat-5, phat-6, phat-7, phf-14, phf-30, phf-5, phg-1, phkg-1, pho-1, pho-10, pho-12, pho-4, pho-5, pho-7, php-3, phy-2, phy-3, picc-1, picd-1, pid-2, pid-3, pid-4,
pid-5, pif-1, piga-1, pigc-1, pigg-1, pigk-1, pigm-1, pigo-1, pigv-1, pik-1, pin-2, pink-1, pir-1, pis-1, pitp-1, pitr-1, pitr-2, pitr-3, pitr-5, pkal-1, pkc-2, pkn-1, plc-1, plc-2, plc-3,
pld-1, plk-1, plk-3, plpp-1.1, plpp-1.2, plpr-1, plx-1, pmk-2, pmk-3, pmp-5, pmr-1, pms-2, pmt-1, pmt-2, pnk-1, pnn-1, pod-2, pola-1, pole-2, pole-3, poml-1, poml-2, pot-2, ppat-1, ppcd-1,
ppfr-2, ppfr-4, ppgn-1, pph-5, pph-7, ppk-1, ppk-3, ppm-1.A, ppm-1.D, pps-1, ppt-1, pptr-2, pqbp-1.2, pqe-1, pqm-1, pqn-18, pqn-21, pqn-25, pqn-26, pqn-29, pqn-31, pqn-35, pqn-36, pqn-37, pqn-42,
pqn-53, pqn-59, pqn-62, pqn-63, pqn-65, pqn-67, pqn-72, pqn-8, pqn-82, pqn-83, pqn-87, pqn-88, pqn-89, pqn-94, pqn-96, praf-3, prcc-1, prdx-6, prel-1, prg-1, prhg-1, prk-2, prkl-1, pro-1, pro-2,
pro-3, pros-1, prp-17, prp-21, prp-38, prx-1, prx-13, prx-14, prx-5, psa-3, psf-1, ptc-1, ptp-1, ptp-3, ptp-5.1, ptp-5.2, ptr-12, ptr-13, ptr-14, ptr-15, ptr-18, ptr-19, ptr-22, ptr-23, ptr-24,
ptr-3, ptr-5, ptr-9, ptrg-1, pud-4, pudl-2, puf-5, puf-6, puf-7, puf-9, pugs-10, pugs-5, pugs-7, pugs-9, pup-2, pup-3, pvf-1, pwp-1, pxf-1, pxl-1, pxmp-4, pycr-4, pyp-1, pyr-1, qns-1,
qui-1, R01B10.3, R01H10.4, R01H2.1, R01H2.2, R01H2.4, R01H2.7, R01H2.8, R02C2.1, R02C2.7, R02D3.8, R02D5.6, R02D5.8, R02E12.4, R02E12.5, R02E4.1, R02E4.2, R02E4.3, R02F11.1, R02F11.2, R02F11.9, R03A10.5, R03C1.1, R03D7.15, R03E9.2,
R03G8.1, R03G8.3, R03H10.1, R03H10.2, R03H10.4, R04A9.1, R04A9.6, R04A9.7, R04A9.9, R04B3.1, R04B3.2, R04B5.6, R04D3.2, R04D3.3, R04D3.4, R04E5.7, R04F11.2, R04F11.5, R05A10.7, R05A10.8, R05C11.4, R05D11.9, R05D3.3, R05D3.5, R05D3.6,
R05D7.1, R05D7.2, R05D7.3, R05F9.7, R05F9.9, R05G6.10, R05G6.11, R05G6.9, R05G9R.1, R05H10.1, R05H11.1, R05H5.4, R05H5.7, R06A10.3, R06C1.6, R06C7.2, R06C7.6, R06F6.8, R07B1.9, R07B7.10, R07B7.6, R07B7.8, R07C12.1, R07C12.2, R07E3.1,
R07E3.7, R07E5.11, R07E5.15, R07E5.17, R07E5.4, R07E5.5, R07E5.7, R07H5.11, R08A2.5, R08A2.9, R08C7.5, R08C7.8, R08D7.4, R08D7.5, R08D7.7, R08E3.3, R08F11.1, R08F11.7, R09A1.3, R09A8.1, R09A8.5, R09A8.9, R09B5.11, R09D1.12, R09D1.14,
R09E10.13, R09E10.2, R09E10.5, R09E10.6, R09E12.9, R09F10.3, R09H10.3, R09H10.7, R09H3.2, R102.10, R102.11, R102.6, R105.1, R106.1, R107.2, R107.5, R107.9, R10D12.1, R10D12.10, R10D12.13, R10D12.15, R10D12.6, R10E11.5, R10E11.9, R10E12.2,
R10E4.1, R10E4.11, R10E4.6, R10E4.9, R10E8.3, R10E8.8, R10E9.3, R10F2.5, R10H10.4, R10H10.7, R11.4, R119.3, R11A5.6, R11D1.2, R11D1.3, R11F4.2, R11G1.1, R11G1.2, R11G10.3, R11G10.4, R11G11.3, R11H6.5, R12A1.3, R12B2.8, R12C12.4,
R12C12.5, R12C12.8, R12E2.11, R12E2.13, R12E2.14, R12E2.15, R12E2.8, R13A1.1, R13A1.10, R13A1.3, R13A1.7, R13A5.11, R13A5.15, R13D11.1, R13D11.11, R13H4.2, R13H4.6, R13H4.7, R13H9.6, R144.10, R144.12, R144.13, R144.6, R148.7, R151.1,
R151.4, R155.3, R160.10, R160.4, R166.2, R193.2, R31.2, R52.4, R74.8, rab-1, rab-10, rab-11.1, rab-3, rab-30, rab-33, rab-8, rabi-1, rabn-5, rabr-1, rabr-4, rac-2, rad-51, ral-1, ram-2, ram-5,
ran-1, ran-3, rap-1, rap-2, rars-1, rars-2, ras-2, rbbp-5, rbc-2, rbd-1, rbg-2, rbg-3, rbm-22, rbm-25, rbm-3.1, rbm-34, rbr-2, rcat-1, rcs-1, rde-11, rde-3, rde-4, rdl-1, rec-1, ref-2,
rei-1, rei-2, rep-1, ret-1, rev-1, rev-3, rfc-4, rfgp-1, rfgp-2, rfl-1, rft-1, rga-3, rga-5, rga-6, rga-9, rgl-1, rgs-5, rgs-6, rgs-8.1, rgs-8.2, rha-2, rhgf-1, rhgf-3, rhi-1, rhy-1,
rib-1, ribo-1, ric-3, ric-7, rict-1, rif-1.1, rif-1.2, rig-4, rig-5, rig-6, rike-1, rimb-1, rin-1, riok-3, rips-1, rlbp-1, rle-1, rmd-2, rme-8, rmh-1, rml-3, rml-5, rnf-113, rnf-121, rnh-2,
rnp-1, rnr-2, rnst-2, rnt-1, rol-1, rol-6, rol-8, rom-3, rom-4, rom-5, rop-1, row-1, rpac-19, rpap-3, rpb-3, rpb-6, rpb-9, rpc-2, rpia-1, rpl-10a, rpl-10L, rpl-13A, rpl-15, rpl-23A.2, rpl-27A,
rpl-28, rpl-31, rpl-36, rpl-36A, rpl-42, rpl-6, rplp-0, rplp-1, rplp-2.1, rplp-2.2, rpm-1, rpms-1, rpn-1, rpn-11, rpn-12, rpn-2, rpn-3, rpn-6.1, rpn-6.2, rpn-7, rpoa-12, rpoa-2, rpom-1, rps-11, rps-12,
rps-14, rps-16, rps-18, rps-24, rps-25, rps-26, rps-28, rps-3A, rps-7, rps-9, rpsa-1, rpt-2, rpt-3, rpy-1, rrc-1, rrf-2, rrf-3, rrp-1, rrsr-1, rsd-3, rsef-1, rsf-1, rskn-2, rsl-24D1, rsp-2,
rsp-5, rsp-7, rsu-1, rsy-1, rtfo-1, rund-1, sac-2, sacy-1, saeg-1, sams-4, sams-5, samt-1, sap-140, sap-49, sars-1, sart-3, sav-1, sbds-1, sbp-1, sca-1, scav-1, scav-4, scav-5, scav-6, scbp-2,
scc-2, scc-3, scd-1, scd-2, scl-1, scl-11, scl-13, scl-14, scl-15, scl-20, scl-27, scl-3, scl-5, scl-6, scl-8, scm-1, sco-1, scpl-3, scpl-4, scrm-1, scvp-1, sdc-1, sdc-3, sde-2, sdha-1,
sdhd-1, sdn-1, sdz-12, sdz-13, sdz-16, sdz-2, sdz-21, sdz-25, sdz-26, sdz-28, sdz-3, sdz-30, sdz-31, sdz-33, sdz-34, sdz-38, sdz-4, sdz-6, sdz-9, sea-1, seb-3, sec-24.1, sec-3, sec-31, sec-5,
secs-1, seip-1, sek-1, sek-6, sel-12, sel-7, sel-9, selt-1.1, selt-1.2, semo-1, sep-1, ser-2, ser-4, serp-1.1, set-10, set-12, set-13, set-19, set-20, set-21, set-22, set-24, set-3, set-31, set-32,
set-33, set-4, set-5, set-6, set-9, seu-1, sex-1, sfrp-1, sft-1, sftb-6, sfxn-1.2, sfxn-5, sgca-1, sgk-1, shc-1, shk-1, shl-1, shn-1, shw-1, shw-3, sid-3, sig-7, sike-1, sinh-1, sir-2.2,
sir-2.3, sir-2.4, skn-1, skpo-2, skpo-3, skpt-1, skr-10, skr-13, skr-15, skr-16, skr-19, skr-6, skr-8, skr-9, slc-17.1, slc-17.2, slc-17.3, slc-17.5, slc-17.8, slc-25A26, slc-25A29, slc-25A32, slc-25A37, slc-25A42, slc-25A46
